# homeostatic process

Organism: Xenopus tropicalis
Source: Gene Ontology annotations
Aspect: biological process
Further genes annotated only to more specific terms: 418
Evidence codes: IEA electronic annotation

Any biological process involved in the maintenance of an internal steady state. Homeostasis allows cells and organisms to maintain stable internal conditions despite varying external conditions.

Genes annotated directly: acts upstream of or within, IEA (4):
- appl2 (adaptor protein, phosphotyrosine interacting with PH domain and leucine zipper 2)
- atp6v1a (ATPase H+ transporting V1 subunit A)
- atp6v1al (ATPase, H+ transporting, lysosomal 70kDa, V1 subunit A like)
- itgb1 (integrin subunit beta 1)

Identifier: GO:0042592
Synonyms: homeostasis
Parent terms: is a biological_process
Child terms with annotated genes: cellular homeostasis (240); multicellular organismal-level homeostasis (90); chemical homeostasis (306)
